Psychosexual Disorders
Homo sapiens, DisGeNET, curated associations

UMLS: C0033953
Class: Mental or Behavioral Dysfunction

Associated genes (6):
- CYP2D6 (cytochrome P450 family 2 subfamily D member 6 (gene/pseudogene)): score 0.30; CTD; 2 papers
- CYP17A1 (cytochrome P450 family 17 subfamily A member 1): score 0.30; CTD; 1 papers
- GRIA1 (glutamate ionotropic receptor AMPA type subunit 1): score 0.30; CTD; 1 papers
- GRIA3 (glutamate ionotropic receptor AMPA type subunit 3): score 0.30; CTD; 1 papers
- GRIK2 (glutamate ionotropic receptor kainate type subunit 2): score 0.30; CTD; 1 papers
- PRL (prolactin): score 0.30; CTD; 2 papers
